Organism: Homo sapiens
Source: Human Phenotype Ontology gene annotations

Genes with this phenotype in their diseases (6):
- ALS2 (alsin Rho guanine nucleotide exchange factor ALS2): infantile-onset ascending hereditary spastic paralysis (OMIM:607225)
- DCC (DCC netrin 1 receptor): Familial congenital mirror movements (ORPHA:238722, frequent)
- DNAL4 (dynein axonemal light chain 4): Familial congenital mirror movements (ORPHA:238722, frequent)
- GALC (galactosylceramidase): Adult Krabbe disease (ORPHA:206448, very rare)
- NTN1 (netrin 1): Familial congenital mirror movements (ORPHA:238722, frequent)
- RAD51 (RAD51 recombinase): Familial congenital mirror movements (ORPHA:238722, frequent)

Further genes annotated to more specific terms (44):
- CPT1C (carnitine palmitoyltransferase 1C)
- L1CAM (L1 cell adhesion molecule)
- GTF2I (general transcription factor IIi)
- SLC33A1 (solute carrier family 33 member 1)
- WASHC5 (WASH complex subunit 5)
- TBK1 (TANK binding kinase 1)
- ABCD1 (ATP binding cassette subfamily D member 1)
- SPG7 (SPG7 matrix AAA peptidase subunit, paraplegin)
- RFC2 (replication factor C subunit 2)
- NEFH (neurofilament heavy chain)
- ELN (elastin)
- PRPH (peripherin)
- PDHB (pyruvate dehydrogenase E1 subunit beta)
- DNAJC30 (DnaJ heat shock protein family (Hsp40) member C30)
- SPG11 (SPG11 vesicle trafficking associated, spatacsin)
- SQSTM1 (sequestosome 1)
- DCTN1 (dynactin subunit 1)
- ATL1 (atlastin GTPase 1)
- CHCHD10 (coiled-coil-helix-coiled-coil-helix domain containing 10)
- TARDBP (TAR DNA binding protein)
- PLP1 (proteolipid protein 1)
- EIF4H (eukaryotic translation initiation factor 4H)
- VPS37D (VPS37D subunit of ESCRT-I)
- TMEM270 (transmembrane protein 270)
- UBAP1 (ubiquitin associated protein 1)
- NCF1 (neutrophil cytosolic factor 1)
- METTL27 (methyltransferase like 27)
- LIMK1 (LIM domain kinase 1)
- GTF2IRD1 (GTF2I repeat domain containing 1)
- FUS (FUS DNA/RNA binding protein)
- STX1A (syntaxin 1A)
- KPNA3 (karyopherin subunit alpha 3)
- CLIP2 (CAP-Gly domain containing linker protein 2)
- BUD23 (BUD23 rRNA methyltransferase and ribosome maturation factor)
- VCP (valosin containing protein)
- FKBP6 (FKBP prolyl isomerase family member 6 (inactive))
- SPAST (spastin)
- BAZ1B (bromodomain adjacent to zinc finger domain 1B)
- RTN2 (reticulon 2)
- GTF2IRD2 (GTF2I repeat domain containing 2)
- TBL2 (transducin beta like 2)
- SOD1 (superoxide dismutase 1)
- MT-ATP6 (mitochondrially encoded ATP synthase 6)
- NIPA1 (NIPA magnesium transporter 1)

Phenotype: Abnormal corticospinal tract morphology
Abnormality of the corticospinal tract, which is the chief element of the pyramidal system (the principle motor tract) and is the only direct connection between the cerebrum and the spinal cord.
Identifier: HP:0002492
Synonyms: Morphological abnormality of the corticospinal tract
Parent terms: is a Abnormal pyramidal tract morphology
Child terms with annotated genes: Aplasia/Hypoplasia involving the corticospinal tracts (2); Atrophy/Degeneration involving the corticospinal tracts (42)
